GO term: peptide butyryltransferase activity
Species: Canis lupus familiaris
Database: Gene Ontology annotations
Description: Catalysis of the reaction: butyryl-CoA + lysine in peptide = CoA + N-butyryl-lysine-peptide.
Identifier: GO:0140065
Parent terms: is a acyltransferase activity, transferring groups other than amino-acyl groups
Child terms with annotated genes: histone butyryltransferase activity (1)
Aspect: molecular function
Evidence codes: IEA electronic annotation

Genes annotated directly (1):
- EP300 (E1A binding protein p300): enables, IEA
